TIMM50
Homo sapiens, miEAA, miRTarBase mature

microRNAs (95):
- hsa-miR-520h
- hsa-miR-3650
- hsa-miR-873-5p
- hsa-miR-6864-3p
- hsa-miR-6726-5p
- hsa-miR-5690
- hsa-miR-30c-1-3p
- hsa-miR-203b-3p
- hsa-miR-6827-5p
- hsa-miR-301a-3p
- hsa-miR-935
- hsa-miR-544b
- hsa-miR-593-3p
- hsa-miR-3672
- hsa-miR-486-3p
- hsa-miR-10a-5p
- hsa-miR-1267
- hsa-miR-6788-5p
- hsa-miR-367-5p
- hsa-miR-4300
- hsa-miR-484
- hsa-miR-222-3p
- hsa-miR-4524a-3p
- hsa-miR-18a-5p
- hsa-miR-4295
- hsa-miR-4735-3p
- hsa-miR-1273h-5p
- hsa-miR-4524b-3p
- hsa-miR-5591-5p
- hsa-miR-6721-5p
- hsa-miR-3689a-3p
- hsa-miR-3652
- hsa-let-7b-5p
- hsa-miR-10b-5p
- hsa-miR-130b-3p
- hsa-miR-3666
- hsa-miR-640
- hsa-miR-30c-2-3p
- hsa-miR-6778-3p
- hsa-miR-324-5p
- hsa-miR-7-2-3p
- hsa-miR-4649-3p
- hsa-miR-8055
- hsa-miR-122-5p
- hsa-miR-3135b
- hsa-miR-5699-3p
- hsa-miR-6812-3p
- hsa-miR-7977
- hsa-miR-186-3p
- hsa-miR-7-5p
- hsa-miR-615-3p
- hsa-miR-4430
- hsa-miR-504-3p
- hsa-miR-6821-3p
- hsa-miR-4635
- hsa-miR-6090
- hsa-miR-3934-5p
- hsa-miR-890
- hsa-miR-130a-3p
- hsa-miR-125a-3p
- hsa-miR-106a-3p
- hsa-miR-1224-3p
- hsa-miR-150-5p
- hsa-miR-3689b-3p
- hsa-miR-454-3p
- hsa-miR-4293
- hsa-miR-1827
- hsa-miR-7-1-3p
- hsa-miR-129-5p
- hsa-miR-339-5p
- hsa-miR-920
- hsa-let-7e-5p
- hsa-miR-6790-3p
- hsa-miR-887-5p
- hsa-miR-18b-5p
- hsa-miR-6895-3p
- hsa-miR-1182
- hsa-miR-6818-3p
- hsa-miR-3689d
- hsa-miR-4684-5p
- hsa-miR-7158-3p
- hsa-miR-6732-3p
- hsa-miR-4680-5p
- hsa-miR-378a-5p
- hsa-miR-3689c
- hsa-miR-6780a-5p
- hsa-miR-520g-3p
- hsa-miR-92a-2-5p
- hsa-miR-764
- hsa-miR-301b-3p
- hsa-miR-30b-3p
- hsa-miR-193b-3p
- hsa-miR-6779-5p
- hsa-miR-4421
- hsa-miR-3151-5p
